Set: BL1759 (CTBP1)
Species: Homo sapiens
Database: Harmonizome dataset NURSA Protein Complexes
Set type: protein complex
Association: protein-protein complex associations by identification of protein in complex recovered using IP-MS
Measurement: protein complex by immuno-precipitation followed by mass spectrometry

Genes (76):
AHCTF1 ALYREF ASIC1 CARD14 CCDC85C CDC5L CHADL CRNKL1 CTBP1 CTBP2 DDX5 DHX57 DKK2 DSP EEF1A1 EEF1A2 EIF4A2 ENPP2 ERC1 GAPDH GATAD2A GATAD2B GCN1 GOLM1 GPRC5C
GTF2I GTF2IRD2B HLTF HNRNPU HSP90AA1 HSP90AB1 HSPA1B HSPA5 HSPA6 HSPA8 HSPB1 KCNRG KDM1A LMNA MATR3 MSH6 NDRG1 NFKBIB NUMA1 NUP107 PCBP1 PCBP2 PHLDB3 PTBP1 QKI
RBM12 RBMXL2 RELA RFC4 RIF1 RPL10 SAPCD2 SAR1A SLX4 SNRNP200 SOX9 TBC1D2B TNKS TNR TOP2A TUBA1C TUBA3E TUBB TUBB2A TUBB4B TUBB6 WNK2 WRNIP1 WTAP ZEB1
ZNRD2
